Organism: Homo sapiens
Source: Harmonizome dataset GO Biological Process Annotations 2015
Set type: biological process

Genes (15):
- CHRNB2 (cholinergic receptor nicotinic beta 2 subunit)
- COMT (catechol-O-methyltransferase)
- DRD1 (dopamine receptor D1)
- DRD4 (dopamine receptor D4)
- GPR37 (G protein-coupled receptor 37)
- HPRT1 (hypoxanthine phosphoribosyltransferase 1)
- HTR1A (5-hydroxytryptamine receptor 1A)
- MAOB (monoamine oxidase B)
- NR4A2 (nuclear receptor subfamily 4 group A member 2)
- PARK7 (Parkinsonism associated deglycase)
- PDE1B (phosphodiesterase 1B)
- PNKD (PNKD metallo-beta-lactamase domain containing)
- SLC6A3 (solute carrier family 6 member 3)
- SNCA (synuclein alpha)
- TACR3 (tachykinin receptor 3)

Gene list: regulation of dopamine metabolic process
Any process that modulates the frequency, rate or extent of the chemical reactions and pathways involving dopamine. (Gene Ontology, GO_0042053)
Link: http://amigo.geneontology.org/amigo/term/GO:0042053
